# protein neddylation (GO:0045116)

Organism: Caenorhabditis elegans
Source: WormEnrichr library GO Biological Process AutoRIF Predicted zscore
Set type: genes predicted for the term from their co-expression with genes already linked to it

Genes (200):
act-2, ani-1, apr-1, aptf-3, ari-1.4, asd-1, athp-1, B0205.1, B0205.9, bltp-2, bub-3, C08F8.3, C18F10.7, C25A1.1, C49C3.7, C49F5.6, C50B6.3, C50F2.2, capg-1, ccep-97, cdc-5L, cdk-1, cdl-1, cdt-2, ced-2,
ced-3, ced-9, cfim-2, cfp-1, chk-1, citk-2, csb-1, ctf-4, cyb-1, cye-1, cyk-4, D1044.6, D2030.8, dcap-1, ddx-17, dnsn-1, dpl-1, dpy-28, drsh-1, dscc-1, dsh-2, efl-1, egg-3, emb-5, ergo-1,
eri-5, F10E9.3, F13A7.14, F33E11.3, F41G3.6, F46B6.5, F56F11.4, fzy-1, gld-3, glel-1, glh-3, gln-6, gon-14, gon-4, gsox-1, H04D03.2, haps-1, hat-1, hcf-1, hcp-1, hcp-4, hda-1, hel-1, him-1, him-10,
him-17, hira-1, hrpf-2, hsr-9, icp-1, ifet-1, imb-2, isw-1, kin-4, kle-2, klp-19, knl-1, lem-4, lex-1, lin-35, lin-53, lin-54, lin-65, lmn-1, mat-1, mbtr-1, mcm-10, mcm-2, mcm-3, mcm-4,
mcm-5, mcm-6, mcm-7, meg-2, meg-3, mei-1, mex-1, mip-2, mlh-1, mre-11, mrg-1, msh-2, nasp-2, nefr-1, nemp-1, nmy-2, nop-1, npp-10, npp-19, npp-3, npp-5, npp-7, npp-8, orc-1, orc-4,
orc-5, pcn-1, phf-10, pig-1, plk-1, pola-1, pold-1, pole-1, pqe-1, pqn-59, pri-1, prmt-9, rad-51, rae-1, ran-1, rcor-1, rfc-3, rga-3, rif-1.1, rnh-2, rnr-1, rpa-1, rpa-2, rtfo-1, samp-1,
scc-1, secs-1, set-24, sftb-1, sin-3, skp-1, slx-1, smc-4, smgl-2, snpc-4, spd-2, spr-5, spt-16, srgp-1, srrt-1, stip-1, sumv-1, sup-17, sur-6, swsn-2.2, swsn-6, swsn-7, T07C4.3, T07F8.4, T19H12.2,
T20F5.6, T26A8.4, tba-1, tba-2, tbcd-1, tim-1, tlk-1, top-2, tpxl-1, trcs-2, tsp-12, ubc-25, ubq-1, ulp-2, unc-59, ung-1, W03C9.2, wee-1.3, xpo-1, Y48G1C.8, Y77E11A.7, zen-4, zipt-2.4, ztf-20, zyg-12
